Organism: Homo sapiens
Source: miEAA, GO Annotations indirect mature

microRNAs (77):
- hsa-miR-1-3p
- hsa-miR-103a-3p
- hsa-miR-107
- hsa-miR-1233-5p
- hsa-miR-1273h-5p
- hsa-miR-1285-3p
- hsa-miR-132-3p
- hsa-miR-133a-3p
- hsa-miR-140-3p
- hsa-miR-148a-3p
- hsa-miR-148b-3p
- hsa-miR-149-3p
- hsa-miR-152-3p
- hsa-miR-155-5p
- hsa-miR-15a-5p
- hsa-miR-15b-5p
- hsa-miR-16-5p
- hsa-miR-195-5p
- hsa-miR-206
- hsa-miR-218-5p
- hsa-miR-24-3p
- hsa-miR-302c-3p
- hsa-miR-30b-3p
- hsa-miR-3153
- hsa-miR-3187-5p
- hsa-miR-328-5p
- hsa-miR-331-3p
- hsa-miR-3689a-3p
- hsa-miR-3689b-3p
- hsa-miR-3689c
- hsa-miR-424-5p
- hsa-miR-4253
- hsa-miR-4286
- hsa-miR-4292
- hsa-miR-4505
- hsa-miR-4640-5p
- hsa-miR-4697-3p
- hsa-miR-4726-5p
- hsa-miR-4728-5p
- hsa-miR-4738-5p
- hsa-miR-4779
- hsa-miR-484
- hsa-miR-497-5p
- hsa-miR-5189-5p
- hsa-miR-520f-3p
- hsa-miR-5787
- hsa-miR-6076
- hsa-miR-6089
- hsa-miR-612
- hsa-miR-615-3p
- hsa-miR-6508-3p
- hsa-miR-6721-5p
- hsa-miR-6731-5p
- hsa-miR-6733-5p
- hsa-miR-6739-5p
- hsa-miR-6756-5p
- hsa-miR-6758-5p
- hsa-miR-6766-5p
- hsa-miR-6778-5p
- hsa-miR-6779-5p
- hsa-miR-6780a-5p
- hsa-miR-6783-5p
- hsa-miR-6785-5p
- hsa-miR-6791-5p
- hsa-miR-6797-3p
- hsa-miR-6799-5p
- hsa-miR-6805-5p
- hsa-miR-6838-5p
- hsa-miR-6856-5p
- hsa-miR-6860
- hsa-miR-6862-5p
- hsa-miR-6883-5p
- hsa-miR-6885-5p
- hsa-miR-7106-5p
- hsa-miR-769-3p
- hsa-miR-8085
- hsa-miR-939-3p

microRNA set: negative regulation of low-density lipoprotein particle receptor catabolic process (GO:0032804)
